Structure: reproductive system
Species: Drosophila melanogaster
Database: Alliance of Genome Resources curated wild-type expression
Description: System comprising the internal and external anatomy required for production of gametes and fertilization. It is sexually dimorphic.
Identifier: FBbt:00004857
Parent terms: is a organ system
Child terms with annotated genes: gonad (2582); female reproductive system (1123); male reproductive system (1720)
Further genes annotated only to more specific terms: 2648

Genes expressed here (1):
- sas (stranded at second): (adult stage, RNA in situ) PMID:1339334
